SMPD4 (Homo sapiens): relations recorded in curated interaction databases

SMPD4 interacts with ACBD5 (BioGRID) [PMID 34079125]; ALK (IntAct/BioGRID) [PMID 35384245]; ANAPC2 (BioGRID) [PMID 34079125]; ANPEP (BioGRID) [PMID 34709727]; AQP3 (BioGRID) [PMID 33961781]; ARF6 (BioGRID) [PMID 34079125]; ATG16L1 (BioGRID) [PMID 37689310]; ATG9A (BioGRID) [PMID 34369648]; ATP2A1 (BioGRID) [PMID 34079125]; B3GAT1 (BioGRID) [PMID 34079125]; BCAP31 (BioGRID) [PMID 34079125]; BRF2 (IntAct/BioGRID) [PMID 17353931]; CA9 (BioGRID) [PMID 28692057]; CANX (IntAct/BioGRID) [PMID 29568061]; CCDC47 (BioGRID) [PMID 35271311]; CCNF (BioGRID) [PMID 36114006]; CDC42 (BioGRID) [PMID 31871319]; CEP135 (BioGRID) [PMID 34079125]; CFTR (IntAct) [PMID 36012204]; CIAO1 (BioGRID) [PMID 37689310]; CKAP4 (BioGRID) [PMID 34079125]; CLEC4D (BioGRID) [PMID 34709727]; CLEC4E (BioGRID) [PMID 34709727]; CLN6 (IntAct) [PMID 30177828]; CTDNEP1 (IntAct/BioGRID) [PMID 27880917].
SMPD4 interacts with CUL2 (IntAct/BioGRID) [PMID 21145461]; CXADR (BioGRID) [PMID 34079125]; CYP2C9 (BioGRID) [PMID 34079125]; DERL1 (BioGRID) [PMID 34079125]; DHFR2 (BioGRID) [PMID 34079125]; DNAJC1 (BioGRID) [PMID 33957083]; DNAJC14 (BioGRID) [PMID 33957083]; DNAJC16 (BioGRID) [PMID 33957083]; DNAJC25 (BioGRID) [PMID 33957083]; DNAJC7 (BioGRID) [PMID 33957083]; E2F3 (IntAct) [PMID 22157815]; EBAG9 (BioGRID) [PMID 34079125]; EED (BioGRID) [PMID 24457600]; ELOVL5 (BioGRID) [PMID 34079125]; EMD (BioGRID) [PMID 34079125]; EPHA8 (IntAct/BioGRID) [PMID 35384245]; ERBB2 (IntAct/BioGRID) [PMID 31980649]; ERGIC1 (BioGRID) [PMID 34079125]; ERGIC2 (BioGRID) [PMID 34079125]; ESR2 (BioGRID) [PMID 29509190]; EVC2 (IntAct/BioGRID) [PMID 26638075]; EXOSC4 (BIND/IntAct/BioGRID/HPRD) [PMID 15231747]; FAM20C (BioGRID) [PMID 32149426]; FKBP8 (BioGRID) [PMID 32877691]; FLT4 (IntAct/BioGRID) [PMID 35384245].
SMPD4 interacts with FOXA3 (IntAct/BioGRID) [PMID 25609649]; FOXB1 (IntAct/BioGRID) [PMID 25609649]; FOXE1 (IntAct/BioGRID) [PMID 25609649]; FOXG1 (BioGRID) [PMID 25609649]; FOXH1 (IntAct/BioGRID) [PMID 25609649]; FOXI1 (IntAct/BioGRID) [PMID 25609649]; FOXI2 (IntAct/BioGRID) [PMID 25609649]; FOXL1 (IntAct/BioGRID) [PMID 25609649]; FOXL2 (IntAct/BioGRID) [PMID 25609649]; FURIN (BioGRID) [PMID 34709727]; GFAP (BioGRID) [PMID 34079125]; GJA1 (BioGRID) [PMID 34079125]; GJD3 (BioGRID) [PMID 34079125]; GPR182 (BioGRID) [PMID 33961781]; GPR45 (BioGRID) [PMID 33961781]; HAX1 (BioGRID) [PMID 32877691]; HLA-B (BioGRID) [PMID 33961781]; HSD17B11 (BioGRID) [PMID 34079125]; HSD3B7 (BioGRID) [PMID 34079125]; HSPA8 (BioGRID) [PMID 32687490]; ISG15 (IntAct) [PMID 26259872]; KPNB1 (IntAct/BioGRID) [PMID 26496610]; KRAS (BioGRID) [PMID 30639242]; LAMP1 (BioGRID) [PMID 34079125]; LAMP3 (BioGRID) [PMID 34079125].
SMPD4 interacts with LMAN1 (BioGRID) [PMID 34079125]; LMNA (IntAct/BioGRID) [PMID 29568061, 32344865, 34079125]; LMNB1 (BioGRID) [PMID 34079125]; LNPK (BioGRID) [PMID 34079125]; LRRC59 (BioGRID) [PMID 34079125]; LRRK2 (IntAct) [PMID 31046837]; MAGEA8 (BioGRID) [PMID 33961781]; MAPRE1 (BioGRID) [PMID 35271311]; MARCHF5 (BioGRID) [PMID 32877691]; MARCKS (BioGRID) [PMID 34079125]; MFSD4A (BioGRID) [PMID 33961781]; MUSK (IntAct/BioGRID) [PMID 35384245]; NONO (BioGRID) [PMID 31815296]; NR2C2 (BioGRID) [PMID 30463901]; NTRK1 (BioGRID) [PMID 25921289]; NUP107 (IntAct/BioGRID) [PMID 26496610]; NUP153 (IntAct/BioGRID) [PMID 26496610]; NUP155 (BioGRID) [PMID 34079125]; NUP35 (BioGRID) [PMID 32344865]; OCIAD1 (BioGRID) [PMID 32877691]; OPALIN (BioGRID) [PMID 33961781]; OTULINL (BioGRID) [PMID 31056421]; PANX1 (BioGRID) [PMID 34079125]; PEX3 (BioGRID) [PMID 34079125]; PIGH (BioGRID) [PMID 33961781].
SMPD4 interacts with PLEKHA4 (BioGRID) [PMID 31091453]; PRKN (BioGRID) [PMID 35509820]; PTPN1 (BioGRID) [PMID 32877691]; PXMP2 (BioGRID) [PMID 34079125]; RAB11A (BioGRID) [PMID 34079125]; RAB35 (BioGRID) [PMID 34079125]; RAB3B (BioGRID) [PMID 34079125]; RAB4A (BioGRID) [PMID 34079125]; RAB5A (BioGRID) [PMID 34079125]; RAB5C (BioGRID) [PMID 34079125]; RAB9A (BioGRID) [PMID 34079125]; RAC2 (BioGRID) [PMID 31871319]; RAC3 (BioGRID) [PMID 31871319]; REEP5 (BioGRID) [PMID 34079125]; RHOA (BioGRID) [PMID 31871319]; RHOC (BioGRID) [PMID 31871319]; RHOD (BioGRID) [PMID 31871319]; RHOH (BioGRID) [PMID 31871319]; RHOT2 (BioGRID) [PMID 32877691]; RMDN3 (BioGRID) [PMID 32877691]; RND2 (BioGRID) [PMID 31871319]; RNF4 (BioGRID) [PMID 29180619]; RNF43 (BioGRID) [PMID 34702444]; RPN1 (BioGRID) [PMID 34079125]; RPN2 (BioGRID) [PMID 34079125].
SMPD4 interacts with SEC61B (BioGRID) [PMID 32788342, 34079125]; SEC62 (BioGRID) [PMID 34079125]; SEC63 (BioGRID) [PMID 33957083]; SGCA (BioGRID) [PMID 33961781]; SLC25A46 (BioGRID) [PMID 32877691]; SRFBP1 (IntAct/BioGRID) [PMID 30021884]; SSR1 (BioGRID) [PMID 34079125]; ST7 (BioGRID) [PMID 29395067]; STIM1 (BioGRID) [PMID 34079125]; STX4 (BioGRID) [PMID 34079125]; STX6 (BioGRID) [PMID 34079125]; STX7 (BioGRID) [PMID 34079125]; STYK1 (IntAct/BioGRID) [PMID 32707033]; SYNE3 (BioGRID) [PMID 34079125]; TCTN3 (IntAct/BioGRID) [PMID 26638075]; TEAD2 (IntAct/BioGRID) [PMID 25609649]; TIPARP (BioGRID) [PMID 35439318]; TLCD3A (BioGRID) [PMID 33961781]; TMEM17 (IntAct/BioGRID) [PMID 26638075]; TMEM216 (IntAct/BioGRID) [PMID 26638075]; TMPO (BioGRID) [PMID 34079125]; TMPRSS11B (BioGRID) [PMID 34709727]; TMPRSS2 (BioGRID) [PMID 34709727]; TMPRSS4 (BioGRID) [PMID 34709727]; TMT1A (BioGRID) [PMID 34079125].
SMPD4 interacts with TRIM25 (BioGRID) [PMID 29117863]; TRIM67 (BioGRID) [PMID 36215168]; UBE2I (IntAct/BioGRID) [PMID 26496610]; UNC93B1 (IntAct/BioGRID) [PMID 30833792]; WSB2 (BioGRID) [PMID 37689310]; ZFPL1 (BioGRID) [PMID 34079125]; ZRANB1 (BioGRID) [PMID 35944360].